Platycodon grandiflorus: curated Gene Ontology annotations
Source: UniProt-GOA
Evidence codes: EXP inferred from experiment

beta-amyrin 16beta-monooxygenase activity (molecular function, GO:0102601)
- CYP716A141 (Beta-amyrin 16-beta-monooxygenase): enables, EXP PMID:28371833
